GO term: L-serine transport
Species: Macaca mulatta
Database: Gene Ontology annotations
Description: The directed movement of L-serine, the L-enantiomer of 2-amino-3-hydroxypropanoic acid, into, out of or within a cell, or between cells, by means of some agent such as a transporter or pore.
Identifier: GO:0015825
Parent terms: is a L-amino acid transport; is a serine transport
Child terms with annotated genes: L-serine import across plasma membrane (1)
Aspect: biological process
Evidence codes: IBA biological aspect of ancestor; IEA electronic annotation

Genes annotated directly (2):
- SFXN1 (sideroflexin 1): involved in, IEA
- SLC1A4 (solute carrier family 1 member 4): involved in, IBA; IEA
